Gene set: Toxic Shock Syndrome
Species: Homo sapiens
Database: Enrichr library DisGeNET
Set type: genes associated with a disease
Resource: https://www.disgenet.org

Genes (43):
A2M ADM AGR2 AQP1 C5AR1 CCKBR CCL28 CXCL8 EDNRB ELANE ENO2 GC GSTO1 GSTO2 HLA-DRA HLA-DRB1 HMOX1 IBSP IFNG IL10 IL1B IL1RN IL2 IL5 IL6
MC2R MIF MYD88 NOS2 PPP3CA RAB3IL1 SAG SEA SELL SETBP1 SLC9A6 TBXA2R TLR2 TNF TRBV20OR9-2 TREM1 TST TST1
